Organism: Homo sapiens
Source: GenCC gene-disease validity submissions

Genes (5):
- KRT25 (keratin 25): supportive (autosomal dominant, Orphanet) PMID:26160856
- KRT71 (keratin 71): supportive (autosomal dominant, Orphanet) PMID:22592156
- KRT74 (keratin 74): supportive (autosomal dominant, Orphanet) PMID:20346438 PMID:21188418
- LIPH (lipase H): supportive (autosomal dominant, Orphanet) PMID:21426374
- LPAR6 (lysophosphatidic acid receptor 6): supportive (autosomal dominant, Orphanet) PMID:21426374

Disease: isolated familial wooly hair disorder
Identifier: MONDO:0008686
